Set: pea15
Species: Homo sapiens
Database: Harmonizome dataset GeneRIF Biological Term Annotations
Description: phosphoprotein enriched in astrocytes 15. This gene encodes a death effector domain-containing protein that functions as a negative regulator of apoptosis. The encoded protein is an endogenous substrate for protein kinase C. This protein is also overexpressed in type 2 diabetes mellitus, where it may contribute to insulin resistance in glucose uptake. Alternative splicing results in multiple transcript variants. [provided by RefSeq, Jul 2014] (NCBI Entrez Gene Database, 8682)
Set type: biological term
Association: gene-biological term associations from literature-supported statements describing functions of genes
Measurement: association by literature curation

Genes (9):
AKT1 FADD FAS HSPB1 MAPK1 MAPK8 PEA15 PTEN RPS6KA3
